Set: non-specific x-linked mental retardation
Species: Homo sapiens
Database: Harmonizome dataset DISEASES Text-mining Gene-Disease Association Evidence Scores
Description: A non-syndromic intellectual disability characterized by a X-linked inheritance pattern. (Human Disease Ontology, DOID_0050776)
Set type: disease
Association: gene-disease associations from automated text-mining of biomedical literature
Measurement: association by text-mining

Genes (54):
OPHN1, FTSJ1, AFF2, ARHGEF6, ARHGAP18, TSPAN7, STARD13, ZMYM6, PAK3, ZMYM3, DCP2, DLG3, ARHGAP1, RAB39B, TRIM15, TRIM10, ZMYM4, MECP2, TRIM26, UPF3B, HSD17B10, GDI1, NLGN4X, RAB40AL, ALAS2,
PQBP1, ARHGEF7, ACSL4, GDI2, IL1RAPL1, BLTP1, GRIA3, FNDC3A, ARX, EFNB1, DCPS, MAOA, ZNF41, ST14, SYN1, ZNF81, SULT2B1, FMR1, ATRX, MPP3, C1QBP, BGN, CBL, APPL1, KDM5C,
RPS6KA3, MAOB, AR, FGFR1
